# negative regulation of NK T cell proliferation (GO:0051141)

Organism: Mus musculus
Source: miEAA, GO Annotations indirect mature

microRNAs (7):
mmu-miR-329-3p mmu-miR-362-3p mmu-miR-466f-3p mmu-miR-466i-3p mmu-miR-466q mmu-miR-467f mmu-miR-669f-3p
